beta-aspartyl-peptidase activity
Macaca mulatta, Gene Ontology annotations

Catalysis of the cleavage of a beta-linked aspartic residue from the N-terminus of a polypeptide.

Identifier: GO:0008798
Parent terms: is a omega peptidase activity; is a threonine-type peptidase activity
Aspect: molecular function
Evidence codes: IBA biological aspect of ancestor; IEA electronic annotation

Genes annotated directly (1):
- ASRGL1 (asparaginase and isoaspartyl peptidase 1): enables, IBA; IEA
